# Congenital heart disease

Organism: Homo sapiens
Source: Enrichr library Jensen DISEASES
Set type: genes associated with a disease
Resource: http://diseases.jensenlab.org/

Genes (62):
MAP2K2, EVC2, ZFPM2, SH3BGRL, NIPBL, FOXH1, GDF1, PTER, PITX2, G6PC3, CRELD1, CITED2, EVC, SEMA3C, HOXA2, SMYD1, MTRR, SHOC2, SOS1, GATA4, GATA6, ELN, B4DKV0, BMP10, TEF,
SH3BGR, NKX2-5, MEF2C, SOX7, PDZK1IP1, HAND2, GJA5, NKX2-6, HAND1, TSN, NODAL, GATA5, LEFTY2, NSD1, ZEB2, SMARCD3, JAG1, SATB2, ACTC1, ISL1, BCOR, MTHFD1, CECR2, HIRA, MED13L,
CHD7, TBX2, CFC1, PTPN11, MESP1, HOMEZ, MGRN1, TBX1, MKKS, TBX20, TBX5, BMPR2
